Organism: Homo sapiens
Source: Enrichr library Rummagene signatures
Set type: gene sets mined from supplementary tables of open-access papers
Resource: https://rummagene.com/

Labelled up (903):
AASDH, AASS, ABCB1, ABCC6, ABHD3, ABLIM2, ACADS, ACSL4, ACTRT3, ACVR1C, ADAP2, ADGRF3, ADPRM, AGFG2, AKAP5, ALG10, ALG10B, ALKBH3, AMACR, AMBRA1, AMIGO3, AMMECR1, ANKAR, ANKRA2, ANKRD26,
ANKRD42, ANTXR1, AP3B2, APBB1, APC, APOOL, ARG2, ARHGAP26, ARHGAP44, ARL13B, ARL15, ARL4D, ARL6, ARMCX1, ARMCX2, ARMCX5-GPRASP2, ARSK, ARX, AS3MT, ASAH2, ASB8, ASF1B, ASNS, ASPHD2, ASPM,
ASRGL1, ATAD2, ATG4A, ATL1, ATP10D, ATP1B2, ATP6V1B2, AZIN2, B3GLCT, B3GNT4, B4GALT4, B4GALT6, BAIAP3, BATF2, BBS10, BBS12, BBS5, BBS7, BBS9, BCAS2, BCORL1, BDH2, BET1, BEX1, BEX2,
BEX4, BIRC2, BMAL2, BMP6, BPGM, BSN, BTBD3, BTG3, BTN2A1, BTN2A2, BTN2A3P, C1GALT1, C1QL4, CA13, CAMK1, CAPRIN2, CASP8AP2, CCDC117, CCDC121, CCDC126, CCDC136, CCDC138, CCDC15, CCDC163, CCDC171,
CCDC191, CCDC28A, CCDC69, CCDC71L, CCDC82, CCDC88A, CCDC97, CCN1, CCNE2, CCP110, CD38, CD83, CDADC1, CDC14B, CDC14C, CDC27, CDC42EP3, CDC5L, CDIN1, CDK14, CDK20, CDK5R1, CDK5R2, CDKL5, CDKN2D,
CENPE, CEP170, CEP19, CEP44, CEP57L1, CEP63, CEP78, CEP97, CFAP184, CFAP20, CFAP210, CFAP46, CFAP57, CFAP69, CFL2, CGAS, CGRRF1, CHAC1, CHAC2, CHAF1B, CHCHD7, CHIC2, CHRM3, CHRNB1, CHST10,
CHST12, CHST7, CHSY3, CHUK, CKAP2, CKAP2L, CKMT2, CLDN12, CLGN, CLIP2, CLSPN, CNTRL, COG6, COMMD2, COMMD8, COQ10A, COQ10B, CPEB4, CPLANE1, CPS1, CRADD, CREBRF, CRISPLD1, CRLF3, CRYBG2,
CSNK1G1, CSPG5, CSRNP2, CSRP2, CTH, CTSO, CWC22, CYB5R4, CYLD, CYP2U1, CYP46A1, CYP4F3, CYTH3, DACT3, DBR1, DCAF8L1, DCAF8L2, DCLRE1A, DCLRE1B, DCP1A, DDN, DDX59, DENND2C, DEPDC7, DHDH,
DHFR, DHFR2, DISP1, DIXDC1, DLG2, DLGAP2, DLK2, DLL4, DMBX1, DMRT2, DNAAF11, DNAAF4, DNAJB4, DNAJB5, DNAJC24, DNAJC28, DNAJC6, DOCK4, DOLPP1, DPF1, DPF3, DPYSL2, DPYSL4, DPYSL5, DRP2,
DSE, DSN1, DTL, DTWD2, DTX2, DUSP18, DUSP19, DYRK3, DZIP1, E2F7, EAF2, EBF3, EFNB1, EGR1, EHD3, EHHADH, EID2B, EIF5A2, ELAC1, ELMOD3, ELOVL3, ELOVL4, ELOVL7, EMILIN2, ENOX2,
ENPP4, ENTPD7, EOMES, EPC1, EPDR1, ERICH5, ERO1B, ESAM, ESCO2, ESR2, ESYT3, ETFDH, EVA1B, EXO1, EXO5, EXOG, EXT1, EYA1, F2R, FA2H, FAAP24, FAM114A2, FAM117A, FAM124A, FAM135A,
FAM13A, FAM161B, FAM169A, FAM184A, FAM220A, FAM220BP, FAM221A, FAM222A, FAM229B, FAM241B, FAM78A, FBP2, FBXL3, FBXO3, FBXO33, FBXO43, FBXO48, FGD1, FLT4, FNIP2, FOXD3, FOXI3, FPGT, FRMD5, FRS3,
FSCN1, FYN, FZD9, GALC, GBX2, GCA, GDPD1, GFI1, GFPT2, GIN1, GJA3, GJB5, GLDC, GMCL1, GMCL2, GMNN, GNE, GNMT, GPAM, GPATCH11, GPR132, GPR155, GPR176, GPR27, GPRASP2,
GPX8, GRK5, GRM2, GTF2B, GTF3C3, GTPBP8, GUCA1B, HAS3, HAUS3, HBEGF, HELQ, HELZ2, HEXIM1, HEYL, HLA-DMB, HOXA13, HOXA6, HOXA7, HOXB13, HOXD1, HPCAL4, HPF1, HRH2, HSF2, HSPA12A,
HSPA13, HSPA2, HTR2C, HUS1, HYCC1, HYCC2, IFI27, IFI27L1, IFI27L2, IFT46, IFT52, IFTAP, IGSF9B, IKBIP, IL1RAP, IL20RB, IMPA1, INPP1, INPP5E, INTS15, INTU, IQCC, IQUB, IRAK2, IRF7,
ISL2, ITGA1, ITM2C, JCAD, KATNAL1, KATNAL2, KBTBD11, KBTBD8, KCNG1, KCNK13, KCNN2, KHDRBS3, KIAA1191, KIF14, KIF15, KIF21B, KIF3A, KIF5C, KIFAP3, KIZ, KLF15, KLF2, KLHL20, KLHL7, KLHL8,
KRABD5, KRR1, LANCL1, LCA5, LEPR, LGMN, LIG4, LIN52, LIX1L, LMTK2, LNPK, LRAT, LRCH3, LRGUK, LRIF1, LRP1, LRP12, LRRC37A, LRRC37A2, LRRC37A3, LRRC37B, LRRC49, LRRC57, LRRC8C, LRRIQ1,
LRRIQ3, LRWD1, LSM11, LSM6, LTK, LYRM9, LYSMD1, LYSMD4, LZTS3, MAGEE1, MAGEH1, MANEA, MAP1A, MAP1B, MAP2K6, MAP6, MAP6D1, MAP9, MAPK8, MAPKBP1, MAPRE2, MATCAP2, MCTP1, MED30, MGAT2,
MGAT3, MIER3, MINPP1, MITF, MKRN2OS, MKS1, MND1, MNS1, MOCS1, MORN2, MOSPD1, MR1, MRAS, MSANTD3-TMEFF1, MSANTD4, MST1, MST1L, MSX1, MTBP, MTMR9, MTX3, MUC15, MYBL1, MYLK, NAP1L2,
NAP1L3, NAP1L5, NBN, NCAN, NCAPG, NECAP2, NEDD1, NEK10, NEU3, NEXMIF, NGFR, NKX2-8, NKX3-1, NKX3-2, NME7, NMNAT2, NMNAT3, NPHP1, NR4A3, NRDE2, NRG4, NSL1, NSMCE3, NUDT10, NUDT11,
NUDT17, NXF1, NXN, OAZ2, OCRL, ODAD2, ODF2L, OGDHL, ONECUT1, ONECUT2, OR2J1, OR2J2, OR2J3, OSCAR, OTUB2, OTUD3, OTUD7A, OTULIN, P3H1, PABIR1, PABIR3, PABPC5, PACC1, PAG1, PAPPA,
PAQR3, PARD6G, PAX5, PCDHA1, PCDHA5, PCDHA6, PCDHA8, PCDHA9, PCDHB10, PCDHB11, PCDHB12, PCDHB13, PCDHB14, PCDHB5, PCDHB7, PCDHB8, PCDHB9, PCDHGA11, PCDHGA6, PCDHGA7, PCDHGA9, PCDHGB1, PCDHGB5, PCDHGB6, PCDHGC4,
PCLO, PCNX4, PCP4L1, PCTP, PCYOX1L, PDE2A, PELI1, PGBD1, PGBD2, PHF20L1, PIGC, PIGH, PITX2, PJA1, PKN3, PLAC1, PLAG1, PLAGL1, PLCG2, PLCL1, PLCXD2, PLD4, PLEKHO2, PLPPR5, PLRG1,
PNPLA8, POGLUT2, POLB, POLK, POMGNT2, POPDC1, POU3F2, POU4F3, PPFIA4, PPIL4, PPM1E, PPP2R5B, PRKACB, PROZ, PRR29, PRSS12, PRUNE1, PSMC3IP, PSTK, PTPRA, PUS3, PYGO1, R3HCC1, RAB11FIP2, RAB19,
RAB23, RAB2B, RAB32, RAB6B, RAB8B, RAET1E, RAET1G, RAET1L, RALGAPA1, RAPGEF2, RBM11, RBM14, RBM14-RBM4, RBM22, RCAN1, RCBTB1, RCBTB2, RDM1, RECK, RECQL, REEP2, RFESD, RGL1, RGS2, RGS9,
RHEBL1, RIC8B, RIMBP3, RIMBP3B, RIMBP3C, RIT1, RLN1, RLN2, RMDN2, RND1, RNF182, RNF185, RNF19B, RNF41, RNF6, RNF8, RNFT1, RNFT2, ROPN1L, RP2, RTL5, RUNX3, RWDD3, SACS, SALL2,
SAMHD1, SAMTOR, SAXO6, SCAI, SCML2, SCN8A, SCRT1, SDC2, SEC22A, SEMA3G, SEMA4F, SEMA6C, SERPINB8, SERPINB9, SERPINI1, SESN3, SGCB, SGO1, SGSM1, SGTB, SHC3, SHLD1, SHOX2, SHROOM1, SIKE1,
SIRT4, SKA1, SKP2, SLAIN1, SLC12A6, SLC22A17, SLC23A2, SLC25A4, SLC25A42, SLC31A2, SLC35A5, SLC35E4, SLC36A1, SLC37A2, SLC37A3, SLC45A1, SLC45A4, SLC47A1, SLC47A2, SLC4A1AP, SLC60A2, SLC67A2, SLC8B1, SLF1, SLU7,
SMG8, SMIM3, SMIM35, SMPD1, SNAPC1, SNN, SNORC, SNRNP27, SOAT1, SOCS7, SORBS1, SP4, SP9, SPATA7, SPC25, SPINDOC, SPRTN, SPRY3, SPSB4, SPTLC3, SPTY2D1, SREK1IP1, SRSF4, ST3GAL2, ST3GAL3,
STAMBPL1, STARD5, STIMATE, STOML1, STOX1, STPG1, STX7, STXBP4, STXBP5L, SYCP2L, SYN1, SYNE1, SYNM, SYP, SYT11, TAFA4, TANGO6, TARS3, TBC1D19, TBC1D22B, TBC1D31, TBC1D8B, TBPL1, TCAF1, TCF19,
TCTN2, TERF2IP, TEX9, TFIP11, THAP1, THAP3, THEMIS2, THUMPD1, TIGD3, TIPE3, TIPIN, TLE4, TLN2, TM6SF1, TMCC2, TMED7, TMED7-TICAM2, TMED8, TMEFF1, TMEM128, TMEM151A, TMEM169, TMEM17, TMEM170B, TMEM171,
TMEM179, TMEM182, TMEM184C, TMEM209, TMEM237, TMEM263, TMEM39A, TMEM47, TMEM67, TMEM68, TMEM81, TMOD2, TMX4, TNFAIP3, TNFRSF11A, TPST1, TPST2, TRA2A, TRABD2B, TRAF1, TRAM1L1, TRIM21, TRIM23, TRIM36, TRIM68,
TRIM9, TRMT1L, TRPV4, TSPAN33, TSPAN6, TTBK2, TTC33, TTC5, TTL, TTN, TTPA, TTPAL, TUBB2A, TUBB3, TUBB4A, TYW1, TYW1B, UBASH3B, UBE2D1, UBE2W, UBLCP1, UCP1, ULBP1, ULBP2, ULBP3,
USB1, USP30, VCAM1, VWDE, WARS2, WDCP, WDR17, WDR47, WDR7, WHAMM, XDH, XRRA1, YIPF4, YOD1, YPEL2, ZBTB18, ZBTB38, ZBTB41, ZBTB8B, ZC3H6, ZC3HC1, ZC4H2, ZCCHC24, ZCCHC4, ZDBF2,
ZDHHC11, ZDHHC11B, ZDHHC13, ZFAND4, ZFAT, ZFP14, ZFP30, ZFP69, ZGLP1, ZIC3, ZKSCAN3, ZKSCAN4, ZKSCAN5, ZKSCAN8, ZNF112, ZNF117, ZNF18, ZNF221, ZNF268, ZNF281, ZNF284, ZNF287, ZNF322, ZNF354C, ZNF420,
ZNF445, ZNF449, ZNF45, ZNF483, ZNF484, ZNF490, ZNF521, ZNF569, ZNF585A, ZNF585B, ZNF595, ZNF697, ZNF708, ZNF709, ZNF716, ZNF718, ZNF726, ZNF728, ZNF732, ZNF790, ZNF821, ZNF880, ZNF90, ZRANB1, ZSCAN18,
ZSCAN26, ZUP1, ZYG11B

Gene set: PMC8967035-pone.0262378.s009.xlsx-CPI1612 50 nM up-MCF7
Study: PMC8967035
